# response to peptidoglycan

Organism: Homo sapiens
Source: Gene Ontology annotations
Aspect: biological process
Evidence codes: IEA electronic annotation; IMP mutant phenotype; ISS sequence or structural similarity; NAS non-traceable author statement

Any process that results in a change in state or activity of an organism (in terms of movement, secretion, enzyme production, gene expression, etc.) as a result of a peptidoglycan stimulus. Peptidoglycan is a bacterial cell wall macromolecule.

Genes annotated directly (3):
- INAVA (innate immunity activator): involved in, IMP PMID:28436939
- IL6 (interleukin 6): involved in, NAS PMID:16034137
- IRAK3 (interleukin 1 receptor associated kinase 3): involved in, IEA; ISS PMID:12150927

Further genes annotated to more specific terms (6):
CAMP, DEFB124, IRF5, NOD2, RELA, TREM2

Identifier: GO:0032494
Parent terms: is a response to molecule of bacterial origin; is a response to nitrogen compound; is a response to oxygen-containing compound
Child terms with annotated genes: detection of peptidoglycan (2); cellular response to peptidoglycan (6)
